GO term: DNA replication factor A complex
Species: Drosophila melanogaster
Database: Gene Ontology annotations
Description: A conserved heterotrimeric complex that binds nonspecifically to single-stranded DNA and is required for multiple processes in eukaryotic DNA metabolism, including DNA replication, DNA repair, and recombination. In all eukaryotic organisms examined the complex is composed of subunits of approximately 70, 30, and 14 kDa.
Identifier: GO:0005662
Synonyms: replication protein A; RPA
Parent terms: is a nuclear protein-containing complex; part of nuclear replisome
Aspect: cellular component
Evidence codes: IBA biological aspect of ancestor; IDA direct assay

Genes annotated directly (3):
- RPA1 (Replication protein A1): part of, IDA PMID:8494903; IBA
- RPA3 (Replication protein A3): part of, IBA
- RPA2 (Replication protein A2): part of, IBA
